Organism: Caenorhabditis elegans
Source: WormEnrichr library GO Biological Process AutoRIF Predicted zscore
Set type: genes predicted for the term from their co-expression with genes already linked to it

Genes (200):
aat-5, abts-3, ace-2, acr-5, aex-3, akap-1, amt-3, arcp-1, B0198.3, B0546.3, bug-1, C03H5.6, C26D10.6, C34F6.10, cab-1, camt-1, cdka-1, cebp-1, ceh-18, cfi-1, cha-1, ckk-1, ckr-2, clh-2, cpna-5,
daf-4, daf-5, dgk-1, dgk-3, dgk-5, DH11.5, dkf-2, dlk-1, dmsr-1, dmsr-8, dnbp-1, dop-2, dop-5, dyn-1, eat-4, eat-6, egl-10, egl-19, egl-2, egl-4, egl-8, exc-7, exp-2, F10E7.9, F20D6.8,
F21D12.3, F28C1.3, F28E10.1, F32B5.6, F32B5.7, F46G10.2, F53C3.5, F54C9.7, F54G2.1, fmil-1, frm-8, frpr-19, gap-1, gar-2, gbb-1, gbb-2, gfrl-1, glb-24, glb-25, glc-3, glt-4, gpa-3, gpa-7, gpcp-1, grk-2,
H10E21.5, hda-4, hif-1, ida-1, igeg-1, ilcr-1, jac-1, jip-1, jph-1, K02A6.3, K05F1.6, K09E9.4, kcc-2, kcnl-1, kcnl-3, kin-1, klp-4, kvs-3, lec-3, lev-10, lgc-39, lgc-56, lim-9, lin-14, lin-2,
lin-59, marc-5, mca-3, mef-2, mfsd-6, mgl-2, mgl-3, mig-39, mnk-1, mpz-1, mrp-1, nca-2, ncr-1, ncx-4, nep-11, nep-21, nep-26, nhr-157, nhr-45, nhr-88, nkb-1, nlg-1, nlp-14, nlp-8, nrsn-1,
nrx-1, olrn-1, par-1, pde-1, pde-3, pde-4, pde-6, pdfr-1, pef-1, pitp-1, plc-1, pll-1, prhg-1, ptl-1, ptp-1, ptp-3, qui-1, rbc-1, rbf-1, rgs-6, rimb-1, rpi-2, seb-3, shl-1, sipa-1,
slo-1, slo-2, sma-9, srr-4, srsy-2, syd-1, T04C9.1, T12A7.2, T13H5.1, T28D6.5, tax-6, tba-5, tbc-14, tbc-8, tent-5, toe-4, tom-1, tpa-1, trk-1, trp-2, tub-2, twk-17, twk-2, tyra-3, unc-10,
unc-103, unc-104, unc-13, unc-14, unc-16, unc-18, unc-2, unc-36, unc-53, unc-7, unc-73, unc-79, unc-80, unc-9, vhp-1, wdfy-3, xbx-5, Y43F8C.3, Y54G2A.26, Y71G10AR.4, zfh-2, zfp-1, ZK1307.7, ZK470.2, zoo-1

Gene set: hydrogen peroxide metabolic process (GO:0042743)
